# Mucosa-Associated Lymphoid Tissue Lymphoma

Organism: Homo sapiens
Source: DisGeNET, all sources
Class: Neoplastic Process

Score 0.3 or more (5):
- BCL10 (BCL10 immune signaling adaptor)
- BIRC3 (baculoviral IAP repeat containing 3)
- IGH (immunoglobulin heavy locus)
- MALT1 (MALT1 paracaspase)
- FOXP1 (forkhead box P1)

Score 0.1 to 0.3 (5):
BCL2 BCL6 MYC TP53 SMUG1

Score below 0.1, mostly text-mined (254):
CDKN2A IGHV3-69-1 CCND1 TNFAIP3 MAP3K20 MYD88 TNF IGHV3OR16-7 FCRL4 LOC102723407 LOC102724971 H3P10 CXCR3 LAIR1 CDR3 LOC390714 MIR155 LOC105379528 FAS CD19 MS4A1 MME SPN MADCAM1 KRT20
ACTB CD40 CD79A CD79B DCC FCER2 GPR34 GSTP1 IRF4 ITGAX KRAS MKI67 MNDA NFKB1 NOS2 PTGS2 S100A8 SELL SLC7A4 TAC1 TRBV20OR9-2 TLR4 TRAF3 CXCR4 KNTC1
ABCB6 TNFSF13B IGHV4-34 FOXP3 AICDA MIB1 CARD11 HT MIR142 MIR150 MIR203A POTEF ABL1 ALK BIRC2 ATM BCL3 CXCR5 BRAF CALD1 CASP3 CASP8 CASP10 CD14 TNFRSF8
CD40LG CDH1 CDKN1B CDKN1C CEL CFL1 CHIT1 CCR4 CCR5 CCR6 CCR8 CNN3 CSF2 CTLA4 CX3CR1 CYBB DAP DAPK1 DDX6 EGF EGFR ERBB4 FOXO1 GAST XCR1
GSTM1 GSTT1 UBE2K HLA-DQA1 HLA-DQB1 HLA-G HOXC5 HSPD1 HTC2 ICAM1 IFI27 IFNGR2 IGHG3 IGL IL1RN IL2 IL2RA IL4 IL7R IL9 CXCR2 IL12A IL13 ISG20 JAK2
RPSA STMN1 LMO2 MCL1 MDM2 MGMT MICB CXCL9 MT-CO1 MT-CO2 MTHFR NAIP NBN NOS1 PAX5 PIK3CA PIK3CB PIM1 PIK3CD PIK3CG MAPK1 PSMD7 PSMD9 PTGS1 PTPN6
PTPRD PTPRJ RELA CCL21 CXCL12 SOX11 SSB STK4 SYT1 TGFB1 TNFRSF1A TNFRSF1B TRAF2 TYMS VCAM1 VCP VIM ZAP70 REEP5 CLLS2 TCL1A NR0B2 IKBKG TP63 TNFSF10
TNFRSF11A TNFRSF10D ARHGEF7 ARHGEF2 PDLIM7 CHST2 NCR2 TCL1B N4BP1 ZEB2 RAD50 RABEPK LANCL1 NOD1 UBE2E3 CIB2 CIB1 ZNRD2 CXCL13 DCTN6 EBNA1BP2 SLC27A5 PIM2 RASSF1 KDM4C
TNFRSF13B NGDN HPGDS IGHV3-23 IGHV1-69 IL22 IGK ASCC1 TMED7 LEF1 HSPA14 CRBN NLRP2 TENM2 IL21 NOD2 CARD9 GORASP1 WNK1 FSD1 MINDY3 ZC3H12A PARP9 FSD1L PWWP3A
MTDH TNFRSF13C NRG4 BTLA GKN2 GCSAM CYP4V2 ARMH1 SLC35B2 TICAM2 MIR200B MIR212 MIR223 MIR29A MIR29B1 MIR29B2 MIR34A MIR383 MIR494 MIR518B MIR504 MIR539 CCR2 MEF2B TMED7-TICAM2
MTCO2P12 H3P23 H3P28 H3P40

UMLS: C0242647
